# mevalonate kinase activity

Organism: Saccharomyces cerevisiae S288C
Source: Gene Ontology annotations
Aspect: molecular function
Evidence codes: IBA biological aspect of ancestor; IDA direct assay; IEA electronic annotation; RCA reviewed computational analysis

Catalysis of the reaction: (R)-mevalonate + ATP = (R)-5-phosphomevalonate + ADP + 2 H+.

Genes annotated directly (1):
- ERG12 (mevalonate kinase): enables, IDA (part of ergosterol biosynthetic process; has input (R)-mevalonate; has output (R)-5-phosphonatomevalonate(3-)) PMID:1645230; IDA PMID:16477420; IEA; IBA; 3 more

Identifier: GO:0004496
Parent terms: is a kinase activity; is a phosphotransferase activity, alcohol group as acceptor
